Organism: Rattus norvegicus
Source: Gene Ontology annotations
Aspect: biological process
Evidence codes: EXP inferred from experiment; IDA direct assay; IMP mutant phenotype

Genes annotated directly (1):
- Dnm2 (dynamin 2): involved in, EXP (occurs in glutamatergic synapse; occurs in hippocampal formation) PMID:31597090; IDA (occurs in glutamatergic synapse; occurs in hippocampal formation) PMID:31597090; IMP (occurs in glutamatergic synapse; occurs in hippocampal formation) PMID:31597090

Further genes annotated to more specific terms (12):
Ap2s1, Eps15, Ap2b1, Rab5a, Ap3m1, Tmub1, Caly, Myo6, Rab5al1, Sh3glb2, Ap2m1, Rab11fip5

GO term: postsynaptic endocytosis
A vesicle-mediated transport process in which the postsynapse take up external materials or membrane constituents by the invagination of a small region of the plasma membrane to form a new membrane-bounded vesicle.
Identifier: GO:0140239
Parent terms: is a endocytosis; is a establishment of localization in cell
Child terms with annotated genes: postsynaptic neurotransmitter receptor internalization (12)
